Organism: Canis lupus familiaris
Source: Gene Ontology annotations
Aspect: molecular function
Evidence codes: EXP inferred from experiment; IBA biological aspect of ancestor; IDA direct assay; IEA electronic annotation; ISS sequence or structural similarity

Genes annotated directly (6):
- SLC6A8 (solute carrier family 6 member 8): enables, IEA
- SLC6A11 (solute carrier family 6 member 11): enables, IEA; IBA
- SLC6A12 (solute carrier family 6 member 12): enables, IDA PMID:10358010; EXP PMID:1370453; IEA; ISS; 1 more
- SLC6A1 (solute carrier family 6 member 1): enables, IEA; IBA
- SLC6A6 (solute carrier family 6 member 6): enables, IBA; IEA; ISS
- SLC6A13 (solute carrier family 6 member 13): enables, IEA

GO term: gamma-aminobutyric acid:sodium:chloride symporter activity
Enables the transfer of a solute or solutes from one side of a membrane to the other according to the reaction: gamma-aminobutyric acid(out) + Na+(out) + Cl-(out) = gamma-aminobutyric acid(in) + Na+(in) + Cl(in).
Identifier: GO:0005332
Synonyms: 4-aminobutanoate:sodium symporter activity; 4-aminobutyrate:sodium symporter activity; betaine/GABA:sodium symporter activity; GABA:sodium symporter activity; gamma-aminobutyric acid:sodium symporter activity
Parent terms: is a amino acid:sodium symporter activity; is a organic acid:sodium symporter activity; is a gamma-aminobutyric acid transmembrane transporter activity; is a secondary active monocarboxylate transmembrane transporter activity; is a sodium:chloride symporter activity
